Noonan syndrome 7
Xenopus tropicalis, Alliance of Genome Resources disease annotations

A Noonan syndrome that has material basis in heterozygous mutation in the BRAF gene.

Identifier: DOID:0060585
Synonyms: NS7
Parent terms: is a autosomal dominant disease; is a Noonan syndrome
Evidence codes: IEA electronic annotation

Associated genes (1):
- braf (B-Raf proto-oncogene, serine/threonine kinase): implicated via orthology, IEA based on BRAF (Hsa)
